GO term: positive regulation of stress fiber assembly
Species: Danio rerio
Database: Gene Ontology annotations
Description: Any process that activates or increases the frequency, rate or extent of the assembly of a stress fiber, a bundle of microfilaments and other proteins found in fibroblasts.
Identifier: GO:0051496
Synonyms: up-regulation of stress fiber formation
Parent terms: is a positive regulation of actin filament bundle assembly; is a regulation of stress fiber assembly
Regulates: positively regulates stress fiber assembly
Aspect: biological process
Evidence codes: IBA biological aspect of ancestor; IEA electronic annotation

Genes annotated directly (3):
- arhgef10 (Rho guanine nucleotide exchange factor 10): involved in, IBA; IEA
- arhgef10la (Rho guanine nucleotide exchange factor 10 like a): involved in, IBA; IEA
- arhgef10lb (Rho guanine nucleotide exchange factor 10 like b): involved in, IBA; IEA

Genes annotated directly: involved in, IBA (9):
- fhod1 (formin homology 2 domain containing 1)
- fhod3a (formin homology 2 domain containing 3a)
- fhod3b (formin homology 2 domain containing 3b)
- limk1b (LIM domain kinase 1b)
- pfn1 (profilin 1)
- pfn2b (profilin 2b)
- ppm1f (protein phosphatase, Mg2+/Mn2+ dependent, 1F)
- tesk1a (testis associated actin remodelling kinase 1a)
- tesk1b (testis associated actin remodelling kinase 1b)
